Organism: Homo sapiens
Source: miEAA, miRPathDB KEGG mature

microRNAs (15):
hsa-miR-1268a, hsa-miR-3682-3p, hsa-miR-5590-5p, hsa-miR-490-5p, hsa-miR-1-3p, hsa-miR-196b-5p, hsa-miR-7-5p, hsa-miR-6772-5p, hsa-miR-6870-3p, hsa-miR-184, hsa-miR-219a-5p, hsa-miR-191-3p, hsa-miR-4328, hsa-miR-219b-5p, hsa-miR-3142

microRNA set: Gastric acid secretion
